# Acute monoblastic leukemia

Organism: Homo sapiens
Source: Enrichr library Rare Diseases AutoRIF ARCHS4 Predictions
Set type: genes associated with a disease
Resource: https://amp.pharm.mssm.edu/geneshot/

Genes (200):
STK40, NCF4, RAPGEF1, ADORA2A, ARRB2, HLA-A, CHST11, KLF13, MAN2B1, SBNO2, WAS, CYBA, CD274, SIRPA, PTAFR, ICAM1, ARHGAP27, GBP2, TNFAIP2, BCL3, PSAP, IRF5, DHX58, APOBR, MYO1F,
DOCK8, FGR, NCF1, MX2, FCGRT, SLAMF7, NRROS, IRF1, CD40, LYN, AQP9, NOD2, FMNL1, ADA2, WIPF1, TLR8, STX11, MPEG1, GPR132, HCK, CYTH4, ELF4, STAT5A, GPSM3, OGFR,
GRN, IFNGR2, RHOG, NCF1B, CCRL2, SIGLEC9, DOCK2, LILRB1, ARHGAP30, SLC43A2, NFKBIE, FCER1G, VASP, RIN3, HLA-DRB1, TFEC, MYO9B, ADGRE5, LILRA6, MMP19, ARHGEF2, HELZ2, STAT6, IL10RA, GPR84,
PPP1R18, LCP1, LSP1, TRIM25, DOK3, CD53, HLA-E, LILRB2, ZC3H12A, PLEKHO2, ITGAM, C5AR1, PFKFB3, TOM1, HLA-B, SQOR, PIM3, SIGLEC1, CCR1, GNAI2, TNIP1, PARVG, NINJ1, PRKCD, C3AR1,
ELL, TICAM1, NCF2, PPM1M, IRAK3, TNFRSF1B, MAPKAPK2, CEBPB, PLEK, HK3, NCF1C, LILRB3, TCIRG1, ARAP1, TAP1, IL1RN, TMEM127, PIK3R5, ADGRE2, EFHD2, UNC93B1, MYO1G, AP5B1, EHD1, CTSZ,
STXBP2, CD68, RELT, CYBB, CSK, FCGR2C, TBXAS1, ITGAX, MGAT1, LITAF, RELB, ADAM8, ADCY7, LAPTM5, CSF2RB, GRK2, CYTH1, THEMIS2, MSC, TGFB1, ACSL1, GMIP, SMAP2, SLC15A3, TYROBP,
GRAMD1A, VAV1, CCR5, IFI30, ARHGAP4, IL17RA, MCL1, EHBP1L1, TLR4, MOB3C, NADK, CTSS, TRAF1, AOAH, AMPD3, LCP2, RNF19B, PILRA, FOSL2, IL6R, RASSF5, PIK3AP1, LILRB4, TYMP, SPI1,
NFKB2, SYK, SH3BP1, PLAUR, NLRC5, NCKAP1L, CREG1, NFKB1, TLR2, RPS6KA1, OSCAR, ARHGAP45, HCLS1, SOCS3, FERMT3, PLCB2, NPL, CD4, PTPN6, EMILIN2, LGALS9, CSF1R, TNFRSF14, PLEKHO1, PTPRE
